# MYCL (MYCL proto-oncogene, bHLH transcription factor)

Organism: Homo sapiens
Source: ChEA3 tissue library, lung
Content: genes co-expressed with the factor in samples of this tissue

Co-expressed genes (300):
LUZP4, RP11-126O22.1, RP11-126O22.5, RP11-126O22.2, MANEAL, GRIN3A, OXCT2, RP11-126O22.6, RP11-126O22.7, RP11-126O22.8, RP11-402P6.12, NSG2, PPIE, DCAF4L2, SEC11C, OR51A9P, PLA2G2E, RBM46, BMP8B, RP11-126O22.10, MUCL1, OR51C1, HAPLN1, TRIT1, NEURL1,
RP11-126O22.11, HPCAL4, MARCHF11, TGIF2LX, DLL3, SSX2B, AKIRIN1, DLGAP3, OR51E1, RP13-77O11.8, SSX15P, CEL, CBLN1, GRM8, CDCA8, GRP, LFNG, AC138969.4, NUP210, ASCL1, KCNF1, MEAF6, NNAT, PHF8, SSX1,
C1QL1, DBH, NOL4, CIROZ, AC138647.1, RP11-126O22.4, VCX2, DOK6, YRDC, HEYL, FAM163B, YBX2, SLC36A4, ABHD17AP8, BARX1, SCG3, MATN2, BMP8A, COTL1, VCX3A, DPH2, GOLGA7B, NDUFS5, TMEM179, ERI3,
SLC35E2B, AF241726.2, SYT4, TRIM67, PLEKHG4B, TCERG1L, CDHR1, PNMA5, CXorf49, CXorf49B, SDF4, SCGN, SSX2, DBX1, KCNK16, RP11-126O22.9, ADCYAP1, AIRIM, CSNK1A1P1, CERS4, DCAF12L2, TPTE, GRIK3, SYT7, MEP1B,
TMEM132D, JAG2, SPMAP2, INSM1, TMEM201, CDK5R2, FOXO6, GSE1, DDC, FTLP16, OR51E2, HOXD4, SMC2, NPTX1, PTPRN, KCND2, ANKRD65, NELL1, IGSF21, RET, MTOR, INA, NANOS2, GFRA4, KIF19,
SLIT1, HMGB3, ATCAY, MYCBP, RNF186, ST8SIA3, TOX3, OR51C4P, ZDHHC22, CELSR3, OTUD3, RP5-1187M17.10, RERE, IPO13, SNIP1, GCK, PABPC4, CTAG2, PTPRN2, LHX2, COL22A1, RP11-274M17.1, DMAP1, RP11-497H16.8, LRATD1,
SEZ6L, DTX1, RASAL1, SBK1, RNF183, AF254982.2, BSN, ST14, SEZ6L2, DNAJC10, CCDC178, ABCC8, DLL1, TMEM198, EBF4, GNB1, HES3, GPR153, MAGEF1, USP41P, PTPRF, OR7E99P, CHGA, HOXA9, RP11-483E23.4,
ASTN1, SIX2, ABCB10P1, RP11-126O22.3, RPRD1A, HP1BP3, RRAGC, SF3A3, UNC13A, CT47A1, FBLN7, TMEM121B, ATP2A3, TRIM9, DTNA, MAD2L2, RP11-109P14.2, ASXL3, VAV2, RP11-341D18.2, KIF1A, AGO1, CRMP1, SNAI1P1, KDM4A,
CCP110, ACAP3, PRR36, CTAG1A, TTBK1, EPHA10, BRDT, DUSP26, ATAD3A, LHFPL4, C1orf122, CBFA2T2, HES6, TENM3, PROX1, XYLT1, NEURL1B, AC136896.2, RP11-393K19.1, CH17-5A7.1, RALGPS1, OR51D1, CHRNB2, CELF3, AJAP1,
INTS11, CTAG1B, CCNE2, SCG2, CASZ1, RUNDC3A, PRRC2B, SYT17, RP11-1212A22.4, DNAJC6, SCN3A, HOXD9, KIF5C, DNALI1, HS6ST1, KLHL23, BRI3BP, STMN3, NCAN, SYT1, HRH3, CPLX1, SIGLEC30P, CDK11B, PSD,
CADM1, OR5BH1P, SH3GL2, RP11-1212A22.1, NADK, B4GALT2, TARDBP, RP3-422G23.4, GAPDHP48, PACSIN1, MARK1, PTH2R, IGSF9, NAA11, HCN4, MAPK8IP2, RP11-486M3.2, SPEN, OLA1, TSPEAR, OR56A5, SRM, GRAMD4P8, SYP, TP73,
SLC39A6, CDK5R1, OR8G5, FAM3B, ESPN, RNF182, CAMK2N2, SARM1, KCNC1, PRAC2, MACF1, MIB2, NPIPA7, CA10, B3GALT6, CRB2, TSPYL5, EXOSC10, KRT71, ATAD3B, OTUD6B, UBE4B, AC024937.6, LRFN2, RIMBP2
